Organism: Homo sapiens
Source: Harmonizome dataset CTD Gene-Chemical Interactions
Set type: chemical
Association: gene-chemical associations by manual literature curation
Measurement: association by literature curation

Genes (303):
BIK, IKBKB, TP53, PMEL, BRCA1, DMD, TPT1, TMEM47, ZDHHC11, FAS, CADPS2, MAPKAPK2, RASIP1, NIBAN1, FHL1, TMSB4X, PIP5K1B, H2AX, DNMT1, WRN, ESR2, DAB2, TOP2A, PBK, ABCC2,
BIN1, ITGB3, DBN1, MACF1, MDFIC, ATM, CCNB1, MLANA, CASP9, HSPA2, POLR1H, FBL, FYN, FOXF2, PPM1D, CCL3, BAG2, KMT2A, ABCB1, RB1, CPS1, WIF1, ATF2, TYRP1, ISG20,
PRNP, AKT1, ALAD, PDE4B, SORBS2, SPP1, SPTSSA, TMC6, PMP22, GSTP1, SOX10, RAB20, AREG, TPP2, PLP1, VCAM1, ACSL3, UGT1A3, GDF15, BACE2, HMGA2, SMAD2, BIN3, ST7, ANKRD28,
CYREN, VDR, CHEK1, EGF, OCA2, DPP7, CTH, MXI1, TFPI, CASP7, GPR37, ALPG, STAT1, BCL2L1, DUSP2, RAD54L, ATP6V0A4, MOCOS, PRKCD, DCT, IL6, TDRD3, ATP7A, CXCL8, MAPK12,
APOBEC3C, MAP7, TXN2, RAD52, COL9A3, ERBB2, BIRC2, MAPK1, ALDOC, HOXA5, MYCN, ARL6IP5, RBM17, SLC67A1, UGT1A1, UGT1A8, PTEN, DDIT4, XRCC3, LIPA, MMP1, PPP1R13L, EGFR, PHGDH, NQO1,
PARP1, ALPP, KCNAB2, INSIG1, TOP2B, BBC3, CD44, HDAC4, AR, MAGEC1, EGFL8, FUT8, EPO, GSTT2, LCN2, IGFBP7, BAMBI, RPS27L, IRS2, BIRC3, CIAPIN1, NUPR1, ST6GALNAC2, MAGEA6, AVPI1,
APEX1, CASP3, HTATIP2, KEAP1, ROBO1, ERBB3, TNFRSF1A, SMPDL3A, E2F1, S100P, SP1, CKMT1B, TXNIP, PDGFC, F2R, LIMCH1, ESRP1, ROPN1, ATR, ST3GAL5, EN2, ALDH3A1, CD274, RAB17, FDFT1,
GPSM2, TPI1, SORBS1, EP300, COL15A1, MYC, BAX, DNMT3B, LY6E, XRCC5, CEBPA, FOXO1, CST1, TBPL1, VDAC1, CREB1, TRAF2, ETV6, LGALS3, GADD45A, SLC16A6, XRCC4, BID, TYMS, MAPK3,
TNKS, CXCL12, HMG20B, TRIB2, IL4, POMZP3, RELA, EPB41L3, GCLC, GSTM1, CD40LG, ASAH1, PGCKA1, ZNF32, BAK1, FGF2, CFLAR, HIPK2, NAP1L1, XRCC2, GJA1, ATP1A1, CHEK2, DKK3, FOXO3,
CDK2, MPO, HTR4, MAGEA12, IFITM1, VCAN, TFAP2A, IGF1R, RPL6, RUNX1, NEDD9, FAM171A1, MDM2, NR1I2, PMP2, CASP8, CSGALNACT1, UBL3, C5orf22, NMT2, ABCC3, CREM, SLC27A3, ERVFRD-1, WNT3A,
EMP2, HEPH, RUNX3, ITPR1, CD59, GSK3B, AHCYL1, BIRC5, CTNNB1, SLC7A5, CD55, TP73, TCFL5, TGDS, AKAP12, GPM6B, CYP3A5, BCL2, CDKN1B, NFKBIA, CAT, FOS, MCL1, MLLT11, MBP,
PRKDC, NRIP1, CYP3A4, TFF3, CALCA, SORT1, MATN2, RCAN1, CCNA2, PRKCZ, LANCL1, DUSP4, GSTM4, TMEM97, ACADM, XAF1, SOD2, TFPI2, TRIM2, GCLM, CDKN1A, WIPI1, ABCC1, KYNU, MTUS1,
CYCS, BIRC7, TENT5A

Gene list: Etoposide
A furonaphthodioxole that has formula C29H32O13. (Chemical Entities of Biological Interest Ontology, CHEBI_4911)
Link: http://ctdbase.org/detail.go?type=chem&acc=D005047
